Organism: Mus musculus
Source: miEAA, miRPathDB GO Molecular function mature

microRNAs (2):
mmu-miR-133b-3p, mmu-miR-133a-3p

microRNA set: morphogen activity
